# establishment of protein localization to peroxisome

Organism: Mus musculus
Source: Gene Ontology annotations
Aspect: biological process
Evidence codes: IEA electronic annotation; ISO sequence orthology

The directed movement of a protein to a specific location in a peroxisome.

Genes annotated directly (1):
- Pex19 (peroxisomal biogenesis factor 19): involved in, IEA; ISO

Further genes annotated to more specific terms (20):
Hacl1, Lonp2, Pex1, Pex10, Pex12, Pex13, Pex14, Pex16, Pex2, Pex26, Pex3, Pex39, Pex5, Pex5l, Pex6, Pex7, Rab8b, Trim37, Usp9x, Zfand6

Identifier: GO:0072663
Synonyms: establishment of protein localisation to peroxisome
Parent terms: is a establishment of protein localization to organelle
Child terms with annotated genes: protein targeting to peroxisome (9); protein import into peroxisome matrix (16); protein import into peroxisome membrane (6)
